GO term: Slx1-Slx4 complex
Species: Candida albicans SC5314
Database: Gene Ontology annotations
Description: A heterodimeric protein complex that possesses an endonuclease activity that specifically cleaves certain types of branched DNA structures; because such structures often form during the replication ribosomal DNA (rDNA) repeats, the complex plays a role in the maintenance of rDNA. The subunits are known as Slx1 and Slx 4 in budding and fission yeasts, and are conserved in eukaryotes.
Identifier: GO:0033557
Parent terms: is a nuclear protein-containing complex; part of nuclear chromosome
Aspect: cellular component
Evidence codes: IBA biological aspect of ancestor

Genes annotated directly (1):
- CAALFM_C500230CA (endonuclease): part of, IBA
